Compound: tirabrutinib
Species: Homo sapiens
Database: Probes & Drugs

Targets (9):
- BLK (BLK proto-oncogene, Src family tyrosine kinase): biochemical pActivity 5.95
- BMX (BMX non-receptor tyrosine kinase): biochemical pActivity 8.22
- BTK (Bruton tyrosine kinase): inhibitor; covalent; biochemical pActivity 8.4; cellular pActivity 7.21; drug target
- ERBB2 (erb-b2 receptor tyrosine kinase 2): biochemical pActivity 6.21
- ERBB4 (erb-b2 receptor tyrosine kinase 4): biochemical pActivity 6.0
- GP6 (glycoprotein VI platelet): biochemical pActivity 5.92
- LCK (LCK proto-oncogene, Src family tyrosine kinase): biochemical pActivity 6.43
- TEC (tec protein tyrosine kinase): biochemical pActivity 7.66; cellular pActivity 7.84
- TXK (TXK tyrosine kinase): biochemical pActivity 6.94
